DSN1
Homo sapiens, Enrichr library BioPlex 2017

Set type: proteins that physically interact with the named protein or belong to its complex
Resource: http://bioplex.hms.harvard.edu/

Genes (26):
- PPP1CC (protein phosphatase 1 catalytic subunit gamma)
- FHL2 (four and a half LIM domains 2)
- NDC80 (NDC80 kinetochore complex component)
- NSL1 (NSL1 component of MIS12 kinetochore complex)
- SPC24 (SPC24 component of NDC80 kinetochore complex)
- ZWINT (ZW10 interacting kinetochore protein)
- SPC25 (SPC25 component of NDC80 kinetochore complex)
- MIS12 (MIS12 kinetochore complex component)
- ETFB (electron transfer flavoprotein subunit beta)
- RNF20 (ring finger protein 20)
- MLF1 (myeloid leukemia factor 1)
- SALL2 (spalt like transcription factor 2)
- SALL1 (spalt like transcription factor 1)
- RNF40 (ring finger protein 40)
- CENPC (centromere protein C)
- KIF2B (kinesin family member 2B)
- EXOC7 (exocyst complex component 7)
- KNL1 (kinetochore scaffold 1)
- CBX5 (chromobox 5)
- WDFY2 (WD repeat and FYVE domain containing 2)
- BCAS2 (BCAS2 pre-mRNA processing factor)
- EXOC5 (exocyst complex component 5)
- BRCA2 (BRCA2 DNA repair associated)
- PMF1 (polyamine modulated factor 1)
- NUF2 (NUF2 component of NDC80 kinetochore complex)
- EXOC6 (exocyst complex component 6)
